PITX1 (Homo sapiens): relations recorded in MSigDB transcription factor motif sets

PITX1 has its expression controlled by CRX; ESR1; FOXM1; FOXO4; IRF1; NF1; ONECUT1; SOX5; TCF3; VSX1; YY1.